Organism: Homo sapiens
Source: Human Phenotype Ontology gene annotations

Genes with this phenotype in their diseases (54):
- PLEC (plectin): Plectin-related limb-girdle muscular dystrophy R17 (ORPHA:254361, occasional)
- DPM3 (dolichyl-phosphate mannosyltransferase subunit 3, regulatory): DPM3-CDG (ORPHA:263494, frequent)
- AR (androgen receptor): Kennedy disease (OMIM:313200)
- POMT2 (protein O-mannosyltransferase 2): Congenital muscular dystrophy with intellectual disability (ORPHA:370968, frequent); POMT2-related limb-girdle muscular dystrophy R14 (ORPHA:206559, occasional)
- POMGNT1 (protein O-linked mannose N-acetylglucosaminyltransferase 1 (beta 1,2-)): autosomal recessive limb-girdle muscular dystrophy type 2O (OMIM:613157, 1/1)
- RYR1 (ryanodine receptor 1): Autosomal dominant centronuclear myopathy (ORPHA:169189, occasional)
- PMP22 (peripheral myelin protein 22): Charcot-Marie-Tooth disease type 1A (ORPHA:101081, occasional)
- UNC45B (unc-45 myosin chaperone B): myofibrillar myopathy 11 (OMIM:619178, 5/10)
- CHCHD10 (coiled-coil-helix-coiled-coil-helix domain containing 10): lower motor neuron syndrome with late-adult onset (OMIM:615048, occasional)
- SGCA (sarcoglycan alpha): autosomal recessive limb-girdle muscular dystrophy type 2D (OMIM:608099, 5/5)
- FRG1 (FSHD region gene 1): facioscapulohumeral muscular dystrophy 1 (OMIM:158900)
- CNBP (CCHC-type zinc finger nucleic acid binding protein): Proximal myotonic myopathy (ORPHA:606, occasional)
- POMT1 (protein O-mannosyltransferase 1): autosomal recessive limb-girdle muscular dystrophy type 2K (OMIM:609308, 4/5); POMT1-related limb-girdle muscular dystrophy R11 (ORPHA:86812, frequent); Congenital muscular dystrophy with intellectual disability (ORPHA:370968, frequent); 1 more
- VAPB (VAMP associated protein B and C): Autosomal dominant adult-onset proximal spinal muscular atrophy (ORPHA:209335, occasional)
- DAG1 (dystroglycan 1): Alpha-dystroglycan-related limb-girdle muscular dystrophy R16 (ORPHA:280333, frequent)
- SGCD (sarcoglycan delta): autosomal recessive limb-girdle muscular dystrophy type 2F (OMIM:601287)
- CAPN3 (calpain 3): Calpain-3-related limb-girdle muscular dystrophy R1 (ORPHA:267, frequent)
- SGCG (sarcoglycan gamma): Gamma-sarcoglycan-related limb-girdle muscular dystrophy R5 (ORPHA:353, frequent)
- HMGCR (3-hydroxy-3-methylglutaryl-CoA reductase): muscular dystrophy, limb-girdle, autosomal recessive 28 (OMIM:620375, 3/3)
- SGCB (sarcoglycan beta): Beta-sarcoglycan-related limb-girdle muscular dystrophy R4 (ORPHA:119, frequent)
- LTBP4 (latent transforming growth factor beta binding protein 4): Duchenne muscular dystrophy (ORPHA:98896, very frequent)
- DMD (dystrophin): Duchenne muscular dystrophy (OMIM:310200, 1/1); Symptomatic form of muscular dystrophy of Duchenne and Becker in female carriers (ORPHA:206546, occasional); Duchenne muscular dystrophy (ORPHA:98896, very frequent)
- MICU1 (mitochondrial calcium uptake 1): proximal myopathy with extrapyramidal signs (OMIM:615673, 3/13)
- GMPPB (GDP-mannose pyrophosphorylase B): Congenital muscular dystrophy with intellectual disability (ORPHA:370968, frequent)
- PLIN1 (perilipin 1): PLIN1-related familial partial lipodystrophy (ORPHA:280356, very frequent)
- SPG11 (SPG11 vesicle trafficking associated, spatacsin): Charcot-Marie-Tooth disease axonal type 2X (OMIM:616668, 4/29)
- ANO5 (anoctamin 5): Miyoshi muscular dystrophy 3 (OMIM:613319, 4/12); autosomal recessive limb-girdle muscular dystrophy type 2L (OMIM:611307, 4/12); Anoctamin-5-related limb-girdle muscular dystrophy R12 (ORPHA:206549, occasional)
- TRIM63 (tripartite motif containing 63): hypertrophic cardiomyopathy 31 (OMIM:621270, 1/1)
- SLC25A1 (solute carrier family 25 member 1): myasthenic syndrome, congenital, 23, presynaptic (OMIM:618197, 1/3)
- MAP3K20 (mitogen-activated protein kinase kinase kinase 20): myopathy, centronuclear, 6, with fiber-type disproportion (OMIM:617760, 3/5)
- LIMS2 (LIM zinc finger domain containing 2): autosomal recessive limb-girdle muscular dystrophy type 2W (OMIM:616827)
- TCAP (titin-cap): autosomal recessive limb-girdle muscular dystrophy type 2G (OMIM:601954)
- LMNA (lamin A/C): Atypical Werner syndrome (ORPHA:79474, very frequent)
- FKTN (fukutin): muscular dystrophy-dystroglycanopathy (congenital with brain and eye anomalies), type A, 4 (OMIM:253800); dilated cardiomyopathy 1X (OMIM:611615, 4/6); autosomal recessive limb-girdle muscular dystrophy type 2M (OMIM:611588, 1/3)
- POMGNT2 (protein O-linked mannose N-acetylglucosaminyltransferase 2 (beta 1,4-)): muscular dystrophy-dystroglycanopathy type C8 (OMIM:618135, 3/3)
- LARGE1 (LARGE xylosyl- and glucuronyltransferase 1): muscular dystrophy-dystroglycanopathy type B6 (OMIM:608840, 1/1); Congenital muscular dystrophy with intellectual disability (ORPHA:370968, frequent)
- FKRP (fukutin related protein): autosomal recessive limb-girdle muscular dystrophy type 2I (OMIM:607155); Congenital muscular dystrophy with intellectual disability (ORPHA:370968, frequent); muscular dystrophy-dystroglycanopathy type B5 (OMIM:606612, 4/9); 1 more
- LAMA2 (laminin subunit alpha 2): muscular dystrophy, limb-girdle, autosomal recessive 23 (OMIM:618138, 3/5)
- BIN1 (bridging integrator 1): Autosomal dominant centronuclear myopathy (ORPHA:169189, occasional)
- TTN (titin): myopathy, myofibrillar, 9, with early respiratory failure (OMIM:603689, 3/10); Hereditary myopathy with early respiratory failure (ORPHA:178464, occasional); early-onset myopathy with fatal cardiomyopathy (OMIM:611705, 5/5)
- MYH7 (myosin heavy chain 7): myopathy, myosin storage, autosomal recessive (OMIM:255160, 1/3)
- DYSF (dysferlin): Dysferlin-related limb-girdle muscular dystrophy R2 (ORPHA:268, occasional); Miyoshi myopathy (ORPHA:45448, occasional)
- SMN1 (survival of motor neuron 1, telomeric): spinal muscular atrophy, type IV (OMIM:271150, 3/6)
- ARHGAP19 (Rho GTPase activating protein 19): Charcot-Marie-Tooth disease type 2KK (OMIM:621466, 1/2)
- CRPPA (CDP-L-ribitol pyrophosphorylase A): autosomal recessive limb-girdle muscular dystrophy type 2U (OMIM:616052, 4/4)
- MYF6 (myogenic factor 6): Autosomal dominant centronuclear myopathy (ORPHA:169189, occasional)
- KCNA1 (potassium voltage-gated channel subfamily A member 1): Episodic ataxia type 1 (ORPHA:37612, occasional)
- CIDEC (cell death inducing DFFA like effector c): CIDEC-related familial partial lipodystrophy (ORPHA:435651, very frequent)
- POPDC3 (popeye domain cAMP effector 3): muscular dystrophy, limb-girdle, autosomal recessive 26 (OMIM:618848)
- HSPB8 (heat shock protein family B (small) member 8): myopathy, myofibrillar, 13, with rimmed vacuoles (OMIM:621078, 1/1)
- MTMR14 (myotubularin related protein 14): Autosomal dominant centronuclear myopathy (ORPHA:169189, occasional)
- DNM2 (dynamin 2): Autosomal dominant centronuclear myopathy (ORPHA:169189, occasional)
- CAV3 (caveolin 3): rippling muscle disease 2 (OMIM:606072, 8/8); distal myopathy Tateyama type (OMIM:614321)
- DHX16 (DEAH-box helicase 16): neuromuscular disease and ocular or auditory anomalies with or without seizures (OMIM:618733, 1/4)

Phenotype: Calf muscle hypertrophy
Muscle hypertrophy affecting the calf muscles.
Identifier: HP:0008981
Synonyms: Calf hypertrophy; Increased size of calf muscles; Muscular hypertrophy of the calf muscles
Parent terms: is a Abnormal calf musculature morphology; is a Muscle hypertrophy of the lower extremities
